Transcription factor: KLF10 (KLF transcription factor 10)
Species: Homo sapiens
Database: ChEA3 tissue library, all tissues
Content: genes co-expressed with the factor in samples of this tissue

Co-expressed genes (300):
DYNLT2, USP8P1, MICD, HSBP1L1, PCBP2P1, RP1-34B20.4, H4C10P, GNA13, PMAIP1, H4C8, RP11-482L11.1, RP11-434I12.5, RP13-93L13.1, HNRNPA1P72, HLA-W, DNTT, KRT18P57, RAG1, LCN6, RP11-681L4.2, MDFIC, IKZF4, CSRNP1, NFKBIZ, CTD-2666L21.1,
AC112497.1, P2RY14, BLNK, H2BC21, PPTC7, PCBD2, H2BC8, GALNT7, SPTY2D1, U91328.2, PABPC1P7, ARRDC4, NONOP2, BTG2, KCNK4, COL24A1, DDO, TRIB1, ZBTB21, CREBRF, HBEGF, TRIM31, HTR1F, MYLIP, TMEM123,
RPL22P19, RP11-795F19.5, SEPSECS, TRPC2, LSM6P2, EGR3, HLA-DRB7, RP11-481A20.10, TEX261, BHLHE40, SOCS2, C1QTNF7, EGR1, SMARCE1P3, EPC1, P2RX6P, RP11-344P13.3, JOSD1, H2BC16P, KLF6, LYSMD3, IRF2BP2, AMOTL2, ZNF597, NFRKB,
PAQR3, RUNX2, B3GNT2, MAP3K2, B3GNT5, TAS2R18P, H3-3B, PCF11, ETF1P1, SERTAD2, PLEKHF2, GADD45B, PKD1L3, MCL1, CHD9, PURA, TIPARP, ELOVL3, FOSL2, ZFP36, NLRP3, RBM26, NFKBIA, RHOQP3, NR4A1,
CIAPIN1P, CLK1, NFE2L2, PER1, PSMB8, USP6, TOP2B, RP11-361M10.3, EIF2AK3, FAM91A1, YPEL2, SEH1L, AC008264.4, DYNLT3, RP13-638C3.6, SLC25A24, ZBTB1, KLF4, GNAI1, GAS2, SPRY3, P2RX1, POLR1HASP, HIF1A, HNRNPH2,
DDX3X, SGMS2, HERPUD1, SERTAD1, FNDC7, CAPS2, GTF3C4, ELL2, CDK6, C11orf71, SPDYA, KBTBD12, TP53INP1, EGR2, EIF4A1P8, TENT5A, KRT8P11, RP11-435F17.3, KLF9, RRM2P3, EIF1, ATF3, BCL6, ZC3H12A, MAP2K4P1,
FYTTD1, ABCA5, TUT4, HOXA9, CCNG2, LRRFIP1, GAPT, SERTAD3, ETS2, YOD1, TARBP1, KLHDC1, OBSCN-AS1, TASOR, MIOS, RPL5P16, AHR, RPL3P2, RIPK2, MIDEAS, CH507-42P11.8, EPM2A, KCNK17, CXCL2, ZNF844,
CRY1, UTP14C, CPEB4, LMO1, MSRB3, ZBTB33, TAPT1, FOSB, NOCT, RNF19A, RP11-673D15.7, IRAK3, CARNMT1, BNIP3P11, AC087350.1, NAB2, MTF1, AP1AR, SERPINB1, RAG2, TES, USP15, NFIL3, RPS23P6, MYB,
RGPD5, EGR4, HAPSTR1, PDE4B, OR10AE1P, TGFBRAP1, MARCHF7, SRSF10, TRPV4, TMEM167B, TAF7, HIGD2B, XX-CR54.1, CYTL1, EIF2A, ERG, TMED2, DCK, ITPRIP, MOB1B, KBTBD8, PER3, NR3C1, PIWIL4, DUSP1,
CD34, MYADM, TIA1, CD164, RP11-673E1.3, FBXW7, IKZF5, CTD-2552B11.3, CKAP2P1, PPP1R15A, EEF1GP3, FMR1NB, CHMP1B, VAV3, UBE2J1, FRG1DP, ZNRF2P1, ZDHHC2, BTBD1, SERPINB6, CARINH, LRRC34, BAG5, FOS, SBDS,
SSR1, ANXA7, ZBTB43, HHEX, KLF11, RHOA, NXF1, ZNG1A, API5P1, BNIP2, GNA15, GADD45A, AL592183.1, CTBS, RP11-521C10.1, PPM1D, ACBD3, TGIF1, PRXL2C, BCL10, SMNDC1, SMIM3, TNFRSF10D, GPR4, TMEM263,
KRT74, FCGR1BP, TMEM59, PKMP1, SUSD6, FHIP2A, SLU7, CDCP1, SCGB2A1, JMJD6, RUNX1, C19orf67, FAM120A, ZFAND5, STK24P1, PPP1R15B, ENDOU, DEPP1, AC094019.4, PNRC1, OTUD1, MICB, CHRAC1, RBM48, NR4A3
